Organism: Caenorhabditis elegans
Source: GTRD 18.06 (part 1 of 2)
Method: at least one ChIP-seq meta-cluster of the factor in the promoter, -1000 to +100 bp from the transcription start site

Bound genes (4605):
21ur-10147, 21ur-10291, 21ur-10346, 21ur-10364, 21ur-10367, 21ur-1041, 21ur-10411, 21ur-10431, 21ur-10433, 21ur-10456, 21ur-10477, 21ur-10510, 21ur-10524, 21ur-10530, 21ur-10547, 21ur-10581, 21ur-10615, 21ur-10619, 21ur-10648, 21ur-1067, 21ur-10734, 21ur-10811, 21ur-10851, 21ur-10890, 21ur-10901,
21ur-10927, 21ur-11002, 21ur-11083, 21ur-11090, 21ur-11152, 21ur-11175, 21ur-11274, 21ur-11359, 21ur-11384, 21ur-11431, 21ur-11493, 21ur-11557, 21ur-11559, 21ur-11585, 21ur-11604, 21ur-11631, 21ur-11634, 21ur-11705, 21ur-11848, 21ur-11970, 21ur-11992, 21ur-12000, 21ur-12080, 21ur-12103, 21ur-12119,
21ur-12120, 21ur-12215, 21ur-12251, 21ur-12279, 21ur-12302, 21ur-12308, 21ur-12331, 21ur-12336, 21ur-12360, 21ur-12369, 21ur-12378, 21ur-12380, 21ur-12386, 21ur-1241, 21ur-1242, 21ur-12422, 21ur-12452, 21ur-12455, 21ur-12468, 21ur-12485, 21ur-12496, 21ur-12499, 21ur-1261, 21ur-12657, 21ur-12668,
21ur-12748, 21ur-12749, 21ur-12759, 21ur-12798, 21ur-12807, 21ur-12852, 21ur-12881, 21ur-12911, 21ur-12950, 21ur-12975, 21ur-12994, 21ur-12998, 21ur-13, 21ur-13027, 21ur-13029, 21ur-13079, 21ur-13138, 21ur-13151, 21ur-13200, 21ur-13201, 21ur-13241, 21ur-13253, 21ur-13256, 21ur-13331, 21ur-13371,
21ur-13377, 21ur-13379, 21ur-13467, 21ur-13539, 21ur-13552, 21ur-13568, 21ur-1357, 21ur-1359, 21ur-13616, 21ur-1368, 21ur-13704, 21ur-13712, 21ur-13723, 21ur-13751, 21ur-13755, 21ur-13790, 21ur-138, 21ur-13816, 21ur-1387, 21ur-13946, 21ur-13958, 21ur-13979, 21ur-14023, 21ur-14027, 21ur-14054,
21ur-14129, 21ur-14135, 21ur-1418, 21ur-14252, 21ur-14279, 21ur-14318, 21ur-14482, 21ur-14492, 21ur-14503, 21ur-14513, 21ur-14619, 21ur-14662, 21ur-14672, 21ur-14678, 21ur-14693, 21ur-14745, 21ur-14751, 21ur-14753, 21ur-14765, 21ur-14768, 21ur-14806, 21ur-14854, 21ur-14864, 21ur-14870, 21ur-14944,
21ur-14961, 21ur-14970, 21ur-14978, 21ur-15001, 21ur-15008, 21ur-15024, 21ur-15028, 21ur-15083, 21ur-15103, 21ur-15150, 21ur-15151, 21ur-15186, 21ur-15194, 21ur-15210, 21ur-15237, 21ur-15242, 21ur-15257, 21ur-15276, 21ur-15295, 21ur-15387, 21ur-15414, 21ur-15452, 21ur-15509, 21ur-15562, 21ur-156,
21ur-15618, 21ur-1645, 21ur-1655, 21ur-1661, 21ur-1844, 21ur-189, 21ur-1908, 21ur-1944, 21ur-1984, 21ur-2031, 21ur-2132, 21ur-2138, 21ur-220, 21ur-2239, 21ur-2256, 21ur-2267, 21ur-2296, 21ur-23, 21ur-2321, 21ur-2322, 21ur-2361, 21ur-2369, 21ur-2462, 21ur-2469, 21ur-2480,
21ur-2485, 21ur-2546, 21ur-2722, 21ur-2740, 21ur-2749, 21ur-2764, 21ur-2771, 21ur-2859, 21ur-2893, 21ur-2987, 21ur-3044, 21ur-3045, 21ur-3147, 21ur-3210, 21ur-3242, 21ur-3250, 21ur-3268, 21ur-3285, 21ur-3341, 21ur-3369, 21ur-3388, 21ur-3510, 21ur-356, 21ur-3590, 21ur-3718,
21ur-3758, 21ur-3796, 21ur-3824, 21ur-3901, 21ur-3937, 21ur-3962, 21ur-3995, 21ur-404, 21ur-4100, 21ur-4109, 21ur-4225, 21ur-4228, 21ur-4285, 21ur-434, 21ur-4340, 21ur-4440, 21ur-4564, 21ur-4612, 21ur-4681, 21ur-4707, 21ur-4752, 21ur-4753, 21ur-4757, 21ur-4803, 21ur-4848,
21ur-4887, 21ur-4917, 21ur-4971, 21ur-4977, 21ur-4995, 21ur-5104, 21ur-5146, 21ur-5251, 21ur-5252, 21ur-5281, 21ur-5292, 21ur-5333, 21ur-5354, 21ur-5370, 21ur-5379, 21ur-5406, 21ur-5425, 21ur-5541, 21ur-5615, 21ur-5629, 21ur-5716, 21ur-5733, 21ur-5743, 21ur-5791, 21ur-583,
21ur-5850, 21ur-5867, 21ur-5873, 21ur-5959, 21ur-597, 21ur-5998, 21ur-6072, 21ur-6093, 21ur-6144, 21ur-6245, 21ur-6261, 21ur-6356, 21ur-6393, 21ur-6496, 21ur-6521, 21ur-6544, 21ur-6599, 21ur-6602, 21ur-6614, 21ur-6618, 21ur-6650, 21ur-6689, 21ur-6692, 21ur-673, 21ur-6749,
21ur-6793, 21ur-6860, 21ur-6866, 21ur-6917, 21ur-6957, 21ur-7009, 21ur-7052, 21ur-7199, 21ur-7204, 21ur-7206, 21ur-7233, 21ur-7234, 21ur-7280, 21ur-7288, 21ur-7304, 21ur-7367, 21ur-7402, 21ur-7484, 21ur-7490, 21ur-7542, 21ur-7554, 21ur-7564, 21ur-7600, 21ur-7680, 21ur-7761,
21ur-7851, 21ur-7860, 21ur-7892, 21ur-7910, 21ur-7991, 21ur-8099, 21ur-81, 21ur-8108, 21ur-8140, 21ur-8177, 21ur-8200, 21ur-8209, 21ur-8258, 21ur-8264, 21ur-8297, 21ur-8325, 21ur-8371, 21ur-8450, 21ur-8451, 21ur-8477, 21ur-8480, 21ur-8482, 21ur-8564, 21ur-8591, 21ur-8602,
21ur-8627, 21ur-865, 21ur-8713, 21ur-8718, 21ur-874, 21ur-8796, 21ur-8832, 21ur-8851, 21ur-8859, 21ur-8879, 21ur-8889, 21ur-8899, 21ur-8976, 21ur-9015, 21ur-9042, 21ur-9109, 21ur-9114, 21ur-9158, 21ur-9242, 21ur-9277, 21ur-9413, 21ur-944, 21ur-9455, 21ur-9475, 21ur-9569,
21ur-9606, 21ur-9628, 21ur-9650, 21ur-982, 21ur-9930, 21ur-9934, 21ur-9975, aagr-1, aagr-2, aakb-2, aakg-5, aars-1, aat-3, aat-4, aat-7, aat-8, abcf-2, abhd-3.2, abt-4, abtm-1, abts-4, acaa-2, acbp-1, acd-3, acdh-11,
acdh-12, acdh-7, acdh-9, acds-10, acin-1, acl-11, acl-2, acl-5, acl-6, acl-7, acl-8, aco-2, acox-1.1, acox-1.4, acox-1.5, acox-1.6, acox-3, acp-5, acr-11, acs-1, acs-12, acs-13, acs-14, acs-19, acs-2,
acs-4, acs-7, acsd-1, act-1, act-2, act-5, acy-3, ada-2, adah-1, adbp-2, add-2, adh-1, adh-5, adk-1, ads-1, aex-4, aex-5, agl-1, agns-1, agt-2, AH9.7, aha-1, ahcy-1, ahsa-1, ain-1,
aip-1, aipl-1, ajm-1, aka-1, akap-1, akap-17A, akir-1, akt-2, alfa-1, alg-1, alg-2, alg-5, algn-13, algn-14, algn-5, alh-1, alh-12, alh-4, alh-5, alh-8, allo-1, alx-1, aman-1, aman-2, amt-4,
amx-3, angl-1, ani-1, ani-3, anp-1, anr-12, anr-43, anr-51, ant-1.1, apb-1, ape-1, aprt-1, aps-1, aqp-1, aqp-10, aqp-11, aqp-9, ard-1, arf-6, arp-11, arrd-19, arrd-21, arrd-3, arrd-7, arrd-8,
asah-1, asah-2, asb-2, asg-2, ash-2, asm-1, asm-2, asm-3, asp-1, asp-12, asp-2, asp-4, asp-5, asp-6, asp-8, asp-9, atad-3, atf-4, atf-6, atfs-1, atg-16.2, atg-18, atg-9, atgl-1, atic-1,
atp-1, atp-2, atp-3, atp-5, attf-2, atx-2, B0035.13, B0041.8, B0041.9, B0228.7, B0228.t1, B0244.10, B0244.7, B0244.9, B0252.1, B0252.5, B0272.3, B0272.4, B0280.19, B0280.20, B0280.21, B0280.22, B0280.6, B0280.9, B0285.14,
B0285.16, B0285.17, B0285.t1, B0302.5, B0303.7, B0334.12, B0334.20, B0336.12, B0348.1, B0348.10, B0350.73, B0350.t1, B0365.10, B0393.10, B0393.12, B0393.9, B0395.10, B0395.3, B0412.6, B0412.7, B0414.10, B0432.10, B0454.17, B0454.23, B0454.24,
B0457.6, B0462.1, B0495.11, B0495.7, B0495.9, B0507.3, B0511.17, B0523.6, B0546.4, bag-1, bar-1, bath-25, bath-36, bath-38, bath-42, bath-46, bbln-1, bbs-9, bckd-1A, bckd-1B, bcl-11, bcmo-2, BE0003N10.4, best-7, bet-2,
bgal-2, bigr-1, bli-6, blmp-1, bltp-3B, bop-1, bra-1, brc-1, brc-2, bre-1, bre-2, bris-1, btb-15, btb-17, btb-21, btb-9, btbd-10, bus-6, C01A2.10, C01B7.10, C01B7.9, C01B9.1, C01B9.5, C01C4.5, C01F1.6,
C01G10.10, C01G10.7, C01G10.9, C01H6.3, C01H6.4, C02B4.3, C02B4.9, C02B4.t1, C02B8.6, C02F12.t1, C02F4.9, C02F5.10, C02F5.12, C02F5.15, C03A3.2, C03A3.8, C03A3.t1, C03A7.13, C03B1.13, C03B1.14, C03H12.1, C04A11.7, C04A11.t1, C04A2.11, C04A2.16,
C04A2.t1, C04C11.16, C04C11.6, C04C11.8, C04E7.7, C04E7.t1, C04F5.9, C04G6.11, C04G6.12, C04H5.9, C05B10.18, C05C12.4, C05D12.3, C05D2.16, C05D2.17, C05D2.8, C05E4.16, C05H8.3, C06A1.9, C06A12.17, C06A12.19, C06A5.3, C06A6.4, C06A6.9, C06B3.6,
C06B3.7, C06B8.13, C06B8.14, C06B8.15, C06B8.2, C06B8.t3, C06E1.7, C06G1.t1, C06H5.6, C06H5.9, C07A12.19, C07A9.14, C07A9.9, C07C7.3, C07D8.5, C07D8.6, C07E3.15, C07G1.10, C07H4.1, C07H6.2, C08B6.10, C08B6.2, C08D8.3, C08D8.6, C08E8.12,
C08E8.4, C08F11.13, C08F8.13, C08F8.9, C08G9.9, C08H9.16, C09B7.2, C09E7.4, C09E7.7, C09G9.1, C09H10.11, C09H10.13, C10C6.13, C10C6.8, C10F3.15, C10G11.12, C11E4.11, C12C8.5, C12C8.t3, C12C8.t5, C12D12.1, C13A10.1, C13C4.6, C13C4.7, C13G3.9,
C14A11.9, C14A4.6, C14B1.2, C14B9.10, C14B9.12, C14B9.13, C14B9.14, C14B9.2, C14B9.t1, C14B9.t2, C14C10.8, C14C11.4, C14F11.14, C14F11.15, C14F5.10, C14H10.3, C15B12.1, C15B12.2, C15C6.5, C15C6.t1, C15C8.7, C15H11.11, C15H7.6, C15H9.2, C15H9.4,
C16A3.11, C16A3.14, C16B8.3, C16B8.t1, C16B8.t2, C16B8.t3, C16C10.4, C16C8.t1, C16C8.t2, C16D9.10, C16D9.11, C16D9.13, C16D9.4, C17C3.1, C17C3.22, C17C3.23, C17C3.3, C17E4.16, C17E4.18, C17F4.7, C17G10.11, C17G10.14, C17H11.6, C17H12.2, C17H12.32,
C17H12.35, C17H12.5, C17H12.8, C18A11.1, C18A11.13, C18A11.3, C18B2.4, C18B2.5, C18B2.8, C18C4.17, C18D11.3, C18D4.8, C18E3.3, C18E9.5, C18E9.9, C18G1.9, C18H7.11, C18H7.7, C18H9.6, C23G10.7, C23H4.6, C23H5.8, C24A1.5, C24B9.3, C24G6.10,
C24G6.12, C24H10.2, C24H12.4, C25A1.15, C25F6.10, C25F6.11, C25F6.12, C25F6.15, C25F9.10, C25F9.14, C25F9.15, C25F9.5, C25F9.6, C25F9.9, C26B2.7, C26B9.5, C26C6.12, C26C6.13, C26C6.14, C26C6.9, C26D10.4, C26E1.2, C26F1.1, C26F1.13, C26F1.14,
C26F1.3, C27A12.4, C27C12.1, C27C12.4, C27F2.9, C27H5.9, C27H6.5, C28A5.10, C28A5.11, C28A5.7, C28A5.t1, C28A5.t2, C28A5.t3, C28D4.10, C28G1.10, C28G1.2, C28G1.6, C28G1.8, C28G1.9, C28G1.t1, C28G1.t3, C28H8.14, C29F3.7, C29F7.1, C29F7.2,
C29F7.t3, C29G2.6, C29H12.2, C30C11.14, C30E1.8, C30F12.2, C30F12.4, C30G12.9, C31A11.13, C31E10.5, C31E10.6, C31H2.4, C31H5.4, C31H5.6, C32D5.11, C32D5.14, C32D5.16, C32D5.19, C32D5.7, C32F10.4, C32H11.4, C33A11.2, C33A12.19, C33A12.3, C33B4.4,
C33D9.3, C33G3.12, C33G3.4, C33G3.t2, C33H5.13, C34B4.2, C34B7.1, C34C12.2, C34C12.8, C34C12.9, C34D10.4, C34E10.10, C34E11.20, C34E11.4, C34E11.9, C34F11.10, C34F11.18, C34F6.18, C34F6.7, C34G6.13, C34H3.13, C34H3.16, C34H3.18, C34H3.5, C34H4.1,
C34H4.2, C35A11.4, C35B1.2, C35B1.5, C35B8.3, C35B8.6, C35C5.10, C35E7.4, C36B1.16, C36B1.6, C36B7.6, C36E8.11, C36F7.10, C37A2.8, C37A2.t1, C37C3.16, C37C3.2, C37C3.9, C37E2.8, C37E2.9, C39F7.5, C39F7.7, C39H7.4, C40H1.2, C40H1.7,
C40H1.8, C40H5.13, C40H5.t1, C41C4.11, C41C4.15, C41C4.9, C41H7.10, C41H7.2, C42D4.13, C42D4.17, C42D8.1, C43D7.7, C43G2.25, C44B12.10, C44B7.17, C44C10.11, C44E12.1, C44H9.5, C44H9.6, C45B11.8, C45B11.9, C45B2.13, C45B2.3, C45E1.6, C45E1.9,
C45G9.11, C45G9.2, C46C11.5, C46C2.12, C46C2.2, C46C2.8, C46F11.4, C46G7.1, C46H11.2, C47D12.2, C47E8.4, C47G2.22, C48B4.3, C48B6.10, C48D1.5, C49A9.1, C49A9.10, C49A9.3, C49A9.4, C49A9.5, C49A9.6, C49C3.10, C49C3.15, C49C3.21, C49C3.3,
C49C3.9, C49C8.1, C49C8.2, C49F5.12, C49F5.9, C49F5.t1, C49F8.8, C49F8.9, C50B6.13, C50B6.3, C50B6.7, C50B8.4, C50B8.7, C50F4.1, C50F7.5, C50H2.13, C51E3.10, C51F7.3, C51F7.4, C52B11.5, C52B9.16, C52B9.4, C52E2.2, C52E2.4, C52E2.5,
C52E4.14, C52E4.17, C52E4.8, C52G5.9, C52G5.t1, C53B7.8, C53C7.6, C53C7.t1, C53C7.t2, C53C7.t3, C53D5.5, C53D6.11, C54C6.7, C54C6.9, C54D10.13, C54E4.10, C54G10.1, C54G7.11, C54G7.16, C54H2.10, C55B6.1, C55B6.6, C56C10.15, C56E10.5, C56G7.4,
C56G7.t1, cah-3, cah-5, cap-2, cars-1, cars-2, cash-1, catp-5, catp-6, catp-7, cav-2, cbl-1, cbp-1, cbp-2, cbp-3, cbs-1, ccdc-47, cchl-1, ccm-2, ccm-3, cct-1, cct-7, cct-8, ccz-1, cdap-2,
cdc-48.1, cdc-6, cdd-1, cdf-2, cdgs-1, cdk-11.2, cdk-4, cdk-7, cdk-9, cdl-1, cdr-1, cdr-2, cdr-6, cebp-1, cec-5, ced-5, ced-9, ceeh-1, ceh-18, ceh-37, ceh-38, ceh-43, ceh-60, ceh-7, ceh-79,
ceh-99, cel-1, cept-2, cert-1, cest-1.2, cest-10, cest-13, cest-15, cest-2.1, cest-2.2, cest-25, cest-4, cest-5.2, cest-6, cest-9.1, cest-9.2, cey-2, cfim-1, cgh-1, cgr-1, cgt-2, chc-1, chca-1, chch-3, chd-3,
che-6, chil-23, chmp-7, chpf-1, chst-1, cids-2, cisd-1, cka-1, ckc-1, cku-80, clc-1, clc-12, clc-13, clc-14, clc-15, clc-19, clc-20, clc-21, clc-23, clc-26, cld-1, cld-9, clec-10, clec-126, clec-140,
clec-143, clec-150, clec-165, clec-168, clec-170, clec-172, clec-174, clec-186, clec-204, clec-205, clec-210, clec-214, clec-218, clec-221, clec-23, clec-240, clec-241, clec-258, clec-265, clec-41, clec-42, clec-43, clec-44, clec-48, clec-49,
clec-50, clec-51, clec-53, clec-54, clec-55, clec-56, clec-57, clec-6, clec-62, clec-63, clec-67, clec-71, clec-72, clec-75, clec-76, clec-77, clec-78, clec-8, clec-83, clec-84, clec-86, clec-89, clh-5, cln-3.1, cln-3.3,
clsp-1, clu-1, cmtr-1, cnb-1, cnep-1, cnk-1, cnnm-2, cnnm-3, cnt-1, coa-3, coa-4, coel-1, cogc-2, cogc-4, col-151, col-185, col-38, col-62, col-63, col-74, comt-2, comt-4, copz-1, coq-1, cox-4,
cox-5A, cox-5B, cox-6B, cpl-1, cpr-1, cpr-3, cpr-4, cpr-5, cpr-6, cpr-8, cpr-9, cpsf-1, cpt-2, cpt-4, cpt-6, cpz-1, cpz-2, crb-3, crh-1, crh-2, crml-1, crn-6, crt-1, csb-1, csnk-1,
cTel55X.1, ctf-4, ctg-2, cth-1, cts-1, ctsa-1.2, ctsa-3.1, ctsa-4.2, cua-1, cuc-1, cul-6, cup-14, cup-2, cyc-1, cyc-2.1, cyd-1, cye-1, cyld-1, cyn-10, cyn-3, cyn-4, cyn-5, cyn-7, cyn-8, cyp-13A12,
cyp-13A2, cyp-13A8, cyp-13B1, cyp-25A2, cyp-32B1, cyp-33C4, cyp-33C5, cyp-33C6, cyp-33C7, cyp-33E1, cyp-33E2, cyp-34A9, cyp-35A2, cyp-35A5, cyp-35C1, cyp-37B1, cyp-43A1, cysl-2, cysl-3, cytb-5.1, czw-1, D1005.10, D1005.4, D1007.15, D1007.20,
D1007.22, D1022.4, D1046.11, D1046.6, D1046.t1, D1053.2, D1053.3, D1054.18, D1054.23, D1054.5, D2013.11, D2021.4, D2021.5, D2021.6, D2024.14, D2024.15, D2030.2, daao-1, dab-1, dad-1, daf-19, daf-22, daf-3, dagl-2, dao-4,
dao-5, dbd-2, dbt-1, DC2.5, dcn-1, dct-16, dct-17, dct-18, dct-6, ddo-2, ddp-1, ddx-17, deb-1, dec-7, decr-1.1, del-5, dep-1, dgat-2, dgk-2, dgn-1, DH11.2, dhc-3, dhhc-1, dhhc-10, dhhc-2,
dhhc-4, dhrs-4, dhs-14, dhs-18, dhs-2, dhs-20, dhs-21, dhs-25, dhs-26, dhs-28, dhs-3, dhs-30, dhs-6, dhs-8, dhs-9, dif-1, din-1, dkc-1, DL2.1, DL2.2, dlat-1, dlc-1, dld-1, dlg-1, dlhd-1,
dli-1, dlk-1, dlst-1, dmd-7, dna-2, dnbp-1, dnj-11, dnj-13, dnj-14, dnj-19, dnj-20, dnj-24, dnj-28, dnj-29, dnj-5, dnj-7, dnpp-1, dnsn-1, dod-17, dod-19, dod-20, dod-21, dod-22, dod-23, dod-3,
dod-6, dot-1.1, dpf-3, dpm-3, dpsm-1, dpy-1, dpy-22, dpy-23, dpy-27, dpyd-1, drd-1, drd-5, drd-50, dre-1, drl-1, drr-1, drr-2, dsc-4, duxl-1, dvc-1, dyf-2, dyn-1, E01A2.9, E01G4.3, E01H11.6,
E01H11.t1, E02C12.8, E02D9.1, E02H1.1, E02H4.5, E02H4.7, E03E2.2, E03E2.t1, E04F6.17, E04F6.6, ears-2, eat-17, eat-6, ech-1.2, ech-6, ech-8, ech-9, ecps-1, edc-4, eef-1A.1, eef-1A.2, eef-1B.1, eef-1G, eef-2, eel-1,
eelo-2, efl-1, EGAP9.3, EGAP9.4, egg-5, egl-13, egl-27, egl-30, egl-4, egl-44, egl-9, eif-1.A, eif-3.B, eif-3.C, eif-3.E, eif-3.I, ekl-1, ekl-4, ekl-5, ekl-6, elmd-1, elo-1, elo-2, elo-5, elo-6,
elo-9, elof-1, elp-1, elt-7, emb-1, endu-1, enpl-1, ent-4, ent-6, epc-1, epg-5, epg-7, epg-8, epn-1, eppl-1, eps-8, ept-1, erfa-1, erfa-3, ergi-3, erh-1, erm-1, ero-1, erp-44.1, etfb-1,
etr-1, ets-4, evl-14, exc-13, exc-15, exos-4.1, exos-8, F01D4.5, F01D5.1, F01D5.12, F01D5.14, F01D5.3, F01G12.t1, F01G4.6, F02C12.1, F02D10.11, F02D10.12, F02D10.t2, F02E8.8, F02E9.5, F07A11.10, F07A11.13, F07A11.15, F07A11.5, F07A11.9,
F07C3.9, F07E5.5, F07F6.8, F07H5.5, F08A7.1, F08B12.4, F08C6.5, F08F1.3, F08F3.12, F08F3.8, F08G12.3, F08G2.10, F08G2.11, F08G2.12, F08G2.13, F08G2.17, F08G2.4, F08G5.18, F08G5.3, F08G5.t1, F08G5.t2, F08G5.t3, F08H9.10, F08H9.11, F09A5.11,
F09A5.3, F09B12.3, F09B9.7, F09B9.t1, F09C12.2, F09C8.1, F09E10.10, F09E10.14, F09E5.22, F09E5.3, F09E5.9, F09F7.5, F09F7.6, F09G2.14, F09G2.2, F10C1.16, F10C1.9, F10C1.t1, F10C2.3, F10D2.13, F10D2.8, F10D7.5, F10E9.11, F10E9.13, F10E9.4,
F10E9.5, F10E9.7, F10F2.10, F11A10.9, F11A5.15, F11A5.20, F11A6.4, F11A6.9, F11C1.1, F11G11.5, F12D9.t2, F12F6.11, F12F6.17, F13A7.11, F13A7.14, F13B12.1, F13B12.3, F13C5.2, F13D11.4, F13D11.7, F13E9.13, F13E9.20, F13G11.t1, F13G3.10, F13G3.13,
F13G3.14, F13H10.10, F13H10.3, F13H10.8, F13H6.11, F13H6.7, F13H6.9, F13H8.1, F13H8.11, F14B4.4, F14B4.t1, F14B4.t2, F14B6.6, F14B8.6, F14B8.t1, F14D7.6, F14F3.5, F14H3.12, F15B9.14, F15B9.t1, F15G9.8, F15G9.t1, F15G9.t2, F16A11.1, F16A11.13,
F16B12.6, F16F9.1, F16F9.4, F16G10.6, F17A9.4, F17B5.1, F17C11.13, F17C11.15, F17C11.24, F17C11.4, F17C11.6, F17C8.12, F17C8.8, F17E5.2, F17E5.6, F17H10.1, F17H10.t1, F18A11.8, F18C5.13, F18C5.t1, F18G5.6, F18H3.1, F18H3.4, F18H3.7, F19B10.1,
F19B10.13, F19B10.14, F19B2.5, F19B2.6, F19C6.8, F19C7.2, F19G12.10, F19G12.4, F19G12.8, F19H6.t1, F19H8.6, F19H8.t1, F20D1.13, F20D1.15, F20D12.10, F20D12.12, F20D6.5, F20G2.9, F21A3.11, F21C10.10, F21D5.3, F21D5.7, F21F3.7, F21F8.6, F21G4.1,
F22A3.9, F22B3.16, F22B3.20, F22B8.9, F22D3.4, F22D3.7, F22E12.10, F22E12.9, F22E5.17, F22G12.8, F22G12.t1, F22H10.2, F22H10.3, F23F12.13, F23F12.3, F25B3.5, F25B4.4, F25B4.8, F25B5.3, F25B5.9, F25C8.1, F25D7.11, F25D7.9, F25E2.3, F25E5.1,
F25E5.8, F25F6.3, F25F6.4, F25F6.t1, F25F6.t2, F25H10.2, F25H10.5, F25H2.15, F25H2.4, F25H9.7, F26A3.4, F26C11.1, F26E4.14, F26E4.16, F26E4.17, F26E4.7, F26F12.11, F26F12.3, F26F2.7, F26F4.14, F26G1.11, F26G1.3, F27C1.16, F27C1.17, F27C1.2,
F27D4.4, F27D4.9, F27D9.13, F27E5.9, F28A12.7, F28A12.9, F28C1.3, F28D1.13, F28E10.5, F28F5.6, F28F8.12, F28F8.t2, F28F8.t3, F28G4.3, F28H6.7, F28H6.9, F28H6.t1, F28H7.3, F29B9.11, F29C4.12, F29C4.t1, F29D10.6, F29D10.7, F29F11.13, F29F11.15,
F29F11.21, F29F11.7, F29G9.10, F30A10.9, F30F8.5, F30H5.4, F31A3.3, F31A3.7, F31D4.2, F31D4.5, F31E8.10, F31E8.12, F31E8.15, F31E8.16, F31E8.20, F31E8.21, F31E8.4, F31F4.1, F31F7.1, F31F7.7, F32A11.1, F32A5.8, F32A6.12, F32A6.t1, F32B5.17,
F32B5.6, F32D8.12, F32D8.13, F32D8.14, F32D8.5, F32E10.10, F32F2.3, F32G8.10, F32H5.1, F33C8.7, F33C8.8, F33C8.9, F33D4.4, F33H12.7, F35A5.8, F35B12.10, F35B12.13, F35C11.4, F35D11.4, F35E12.10, F35E12.6, F35E12.9, F35E8.10, F35F10.1, F35F11.4,
F36A2.7, F36A2.9, F36D4.11, F36D4.5, F36G9.13, F36H1.13, F36H1.15, F37A8.7, F37B12.3, F37C12.10, F37C4.5, F37C4.6, F37C4.8, F37F2.2, F37F2.4, F38A1.11, F38A5.2, F38A6.7, F38B6.4, F38E1.6, F38E11.14, F38G1.t2, F38H4.16, F39C12.1, F39C12.6,
F39D8.3, F39G3.3, F40B5.2, F40B5.6, F40B5.7, F40D4.12, F40D4.16, F40F11.3, F40F11.5, F40F4.7, F40F8.5, F40G9.5, F41C6.7, F41C6.9, F41D9.t3, F41E6.15, F41E6.5, F41G3.18, F41H10.36, F42A10.11, F42A10.12, F42A10.7, F42A10.9, F42A9.17, F42C5.14,
F42C5.16, F42D1.13, F42D1.7, F42D1.8, F42D1.t1, F42F12.4, F42G2.10, F42G2.2, F42G2.5, F42G2.7, F42G2.9, F42G2.t1, F42G4.5, F42G8.16, F42H10.6, F43C11.7, F43C9.6, F43C9.8, F43C9.t1, F43D2.7, F43E12.4, F43G6.14, F43G6.17, F44A6.4, F44A6.5,
F44B9.11, F44E5.4, F44E5.5, F44E7.13, F44E7.17, F44E7.4, F44E7.5, F44E7.9, F45B8.9, F45E1.5, F45H7.t1, F46A8.1, F46B6.15, F46F2.12, F46F3.15, F46F3.18, F46F3.23, F46G10.4, F46G11.11, F46G11.19, F46G11.t1, F46G11.t2, F46H5.2, F46H6.12, F46H6.7,
F46H6.8, F47B10.11, F47B10.9, F47B8.17, F47B8.4, F47D12.9, F47E1.13, F47E1.t1, F47F6.15, F47G4.11, F47G4.12, F47G4.9, F47G6.t1, F47H4.2, F48A11.4, F48A9.2, F48A9.5, F48C1.12, F48C11.6, F48C5.7, F48C5.8, F48D6.5, F48D6.6, F48E8.8, F48G7.10,
F48G7.5, F49C12.9, F49C5.t3, F49D11.t1, F49D11.t2, F49E2.2, F49F1.16, F49F1.5, F49H12.11, F49H6.16, F49H6.5, F49H6.8, F52B10.11, F52B10.13, F52B10.14, F52B10.6, F52B5.9, F52D1.2, F52E1.14, F52E1.15, F52E10.8, F52G2.3, F52G3.1, F52H2.10, F52H2.14,
F52H2.3, F52H2.t1, F52H2.t2, F53A2.9, F53A9.8, F53B2.8, F53C11.5, F53C3.1, F53E10.1, F53F1.14, F53F1.3, F53F1.6, F53G12.12, F53G12.15, F53G12.16, F53H4.4, F53H8.3, F54B11.5, F54C9.12, F54C9.14, F54C9.16, F54C9.17, F54C9.3, F54D10.5, F54D5.18,
F54D5.22, F54D5.23, F54D5.3, F54D5.4, F54D5.9, F54E2.1, F54E7.10, F54E7.11, F54F2.13, F54H12.9, F54H5.10, F54H5.14, F55A11.1, F55A11.10, F55A11.11, F55A11.4, F55A3.7, F55B11.4, F55C10.8, F55F3.6, F55F3.7, F55F3.8, F55F3.t1, F55F3.t2, F55G1.15,
F55G11.2, F55G11.3, F55G11.8, F55G7.6, F55G7.t2, F55H12.3, F55H12.7, F56A11.12, F56A12.10, F56A8.10, F56C3.t1, F56C4.4, F56D5.6, F56F10.1, F56F3.10, F56F3.11, F56F3.t1, F56G4.6, F56H11.11, F56H11.9, F56H9.2, F56H9.7, F57A10.2, F57B10.16, F57B10.17,
F57C12.2, F57C2.5, F57F5.7, F57F5.t1, F57G12.6, F57G8.12, F57G8.13, F57G8.t3, F57G8.t4, F58A4.16, F58A6.1, F58A6.12, F58D5.t1, F58E6.8, F58F12.1, F58F9.3, F58F9.4, F58G1.11, F58G6.3, F58G6.7, F58H1.3, F58H1.6, F59A7.8, F59B1.8, F59C12.10,
F59C12.11, F59C12.7, F59C12.9, F59C12.t2, F59C12.t3, F59C6.15, F59C6.18, F59C6.19, F59F3.10, F59F5.3, F59F5.4, F59G1.13, F59H5.5, faah-2, faah-3, fah-1, fahd-1, famh-136, fat-3, fat-6, fau-1, fbl-1, fbxa-105, fbxa-128, fbxa-134,
fbxa-138, fbxa-146, fbxa-156, fbxa-157, fbxa-158, fbxa-162, fbxa-163, fbxa-175, fbxa-176, fbxa-18, fbxa-182, fbxa-189, fbxa-19, fbxa-190, fbxa-209, fbxa-219, fbxa-24, fbxa-25, fbxa-26, fbxa-27, fbxa-3, fbxa-31, fbxa-33, fbxa-35, fbxa-39,
fbxa-4, fbxa-48, fbxa-49, fbxa-50, fbxa-51, fbxa-54, fbxa-55, fbxa-57, fbxa-59, fbxa-6, fbxa-60, fbxa-70, fbxa-73, fbxa-74, fbxa-76, fbxa-77, fbxa-79, fbxa-80, fbxa-85, fbxa-87, fbxa-88, fbxa-9, fbxa-90, fbxa-99, fbxb-58,
fbxb-7, fbxb-85, fbxc-19, fbxc-28, fbxc-29, fbxl-2, fce-2, fdgt-1, fdgt-2, fdr-1, fib-1, figl-1, fil-1, fip-4, fipp-1, fipr-17, fkb-1, fkb-6, flcn-1, fld-1, flr-4, flwr-1, fmo-1, fmo-2, fmo-5,
fntb-1, folt-1, folt-2, folt-3, fpn-1.1, fpn-1.2, frg-1, frl-1, frm-10, frm-2, frm-4, ftn-1, fubl-2, fust-1, fut-2, fzr-1, gad-1, gad-3, galt-1, gap-3, gba-1, gba-2, gba-4, gbas-1, gbb-1,
gbh-1, gbh-2, gck-1, gclm-1, gcsh-1, gcsh-2, gcst-1, gcy-11, gcy-28, gcy-33, gda-1, gei-6, gex-3, gfat-1, gfi-3, gfm-1, ghi-1, gid-2, gid-8, git-1, glb-5, glc-1, gld-2, gldc-1, gldi-4,
glit-1, gln-1, gln-3, glo-1, glo-4, glr-6, glrx-10, gly-13, gly-5, gmeb-1, gmpr-1, gmps-1, gob-1, got-1.2, got-2.2, gpa-1, gpa-17, gpap-1, gpcp-1, gpcp-2, gpdh-1, gpdh-2, gsa-1, gsox-1, gsp-2,
gss-1, gst-1, gst-13, gst-20, gst-22, gst-27, gst-28, gst-33, gst-36, gst-38, gst-42, gst-44, gst-5, gst-7, gstk-1, gsto-1, gsy-1, gtbp-1, gtl-1, gtnt-2, gtnt-28, gtnt-42, gtsf-1, gyf-1, H01A20.2,
H01M10.1, H05C05.1, H06A10.3, H06A10.t1, H06H21.8, H06I04.8, H06I04.9, H08J11.11, H08J11.13, H08J11.t3, H08J11.t4, H08J11.t5, H09I01.2, H10E21.1, H11E01.3, H12I19.115, H16O14.77, H20E11.1, H20E11.3, H22K11.9, H23N18.6, H28G03.2, H34I24.2, H35N09.2, H35N09.3

Factor: elt-2 (Transcription factor elt-2)
